negative regulation of endoplasmic reticulum unfolded protein response
Mus musculus, Gene Ontology annotations

Any process that stops, prevents or reduces the frequency, rate or extent of endoplasmic reticulum unfolded protein response.

Identifier: GO:1900102
Synonyms: down regulation of endoplasmic reticulum unfolded protein response; down regulation of ER unfolded protein response; down regulation of erUPR; down-regulation of endoplasmic reticulum unfolded protein response; down-regulation of ER unfolded protein response; down-regulation of erUPR
Parent terms: is a regulation of endoplasmic reticulum unfolded protein response; is a negative regulation of intracellular signal transduction; is a negative regulation of response to endoplasmic reticulum stress
Regulates: negatively regulates endoplasmic reticulum unfolded protein response
Child terms with annotated genes: negative regulation of ATF6-mediated unfolded protein response (2); negative regulation of IRE1-mediated unfolded protein response (7); negative regulation of PERK-mediated unfolded protein response (11)
Aspect: biological process
Evidence codes: ISO sequence orthology; ISS sequence or structural similarity

Genes annotated directly (2):
- Crebrf (CREB3 regulatory factor): involved in, ISS; ISO
- Xbp1 (X-box binding protein 1): involved in, ISS; ISO

Further genes annotated to more specific terms (18):
Nck1, Akt2, Bfar, Akt1, Nck2, Igtp, Wfs1, Hspa5, Pdia6, Ddrgk1, Atad3a, Tmbim6, Abca7, Ptpn1, Dnajb9, Atf6b, Ufl1, Akt3
